# CXXC5 (CXXC finger protein 5)

Organism: Homo sapiens
Source: ChEA3, ARCHS4 co-expression library
Content: the 300 genes whose expression follows the factor's most closely across public RNA-seq samples

Co-expressed genes (300):
METRN, GDI1, MTSS2, CELSR2, NDRG2, STMN3, DDR1, BAALC, NRXN2, SLC22A17, MAPK8IP1, AHCYL1, ZIC1, ZNF358, DNAJB2, CACNG4, GNAS, CLIP3, PIP5K1C, MLC1, PPDPF, MAPRE3, EEF1A2, SCAMP5, THRA,
NPDC1, ITM2C, DTX3, REPIN1, GDF1, FAM131B, OBSL1, MT3, CTXN1, PTPA, LRRC4B, PTOV1, PAQR4, BRSK1, PIK3R2, ATN1, ZSCAN18, CLIP2, CLSTN1, GRIK5, GPSM1, PACS2, RAB11B, HS6ST1, ARL8A,
SYNGR1, PKD1, DYNLL2, TSC22D4, DAB2IP, PFKL, SEZ6L2, SH3GLB2, ABCA2, ADGRL1, ELAVL3, NLGN2, CIRBP, TMEM132A, CADM4, APC2, ATP6V0E2, PCDHGC3, OLFM2, PSD2, CACNG7, CEND1, ADORA1, KNDC1, DIRAS1,
RNF187, ACAP3, ATP6V0C, CTNND2, CBFA2T3, CD81, RNF220, PEBP1, SV2A, MDGA1, GABRD, APLP1, PPFIA4, SYN1, FAM20C, GFAP, BRSK2, DOK7, MEGF8, CNIH2, DLG4, GPRC5B, ZMIZ1, GFRA1, DUSP8,
SMARCD3, B2M, BTBD2, CADM3, PLEKHB1, GNB1, LZTS2, GRINA, NPEPL1, B4GALNT4, VEGFB, TMEM59L, MAPK8IP3, IDH2, CCDC106, PALM, ULK1, MAPT, NDRG4, CRIP2, CA11, GNAO1, PPFIA3, DNM1, CLSTN3,
NYAP1, SNCB, TCEA2, KCNQ2, FAM30C, CIC, LRP3, EPB41L1, FAIM2, TOM1L2, CST3, GPAA1, BMP7, RAB6B, CNTFR, RAB11FIP3, ZNRF1, FAM219A, KIF5C, B3GAT1, PLEKHM2, NCS1, SLC8A2, SMARCA4, MLLT1,
ARVCF, DDAH2, LINGO1, CPLX1, LMTK3, RTL8C, CERS1, KCNJ9, ZNF853, LSM14B, FAM171A2, CHPF, AGAP3, NAT14, NME4, TMEM151B, EVI5L, PRKAR1B, ABHD12, CACNA1H, KIF1A, CENPB, SCRN1, SHC2, MARCKSL1,
PPP2R2C, GNA12, GABBR1, CPLX2, MGAT3, SHISA4, ATP1B2, ATP9A, CDIPT, PRR35, DBNDD1, IQSEC3, RIMS3, MAPK11, CALM3, AGAP1, MACROH2A1, ENHO, FAM234A, MAPK8IP2, JPH4, SDC3, PPP2R5B, THY1, GATM,
CORO2B, CBLN3, TLE5, ROGDI, ATP1A3, MAP1A, SYT11, ADD1, PHYHIP, RAB3A, PAQR6, PRRT2, CRTC1, SYP, ARHGEF10L, SLC17A7, CDC42BPB, KIFC2, CTSD, TRIM47, BMF, ENO2, YWHAG, B4GAT1, ARHGEF17,
CAMK2B, STUB1, EPDR1, CLU, TBC1D9B, LYNX1, TPPP, CDK5R2, NXPH3, MAGEF1, NACAD, PACSIN1, IGFBP2, TUBB4A, FAM168A, RTN4RL1, AKT1, SYT7, ADGRB1, RING1, SSBP3, SRCIN1, SLC25A23, SSBP4, CTSF,
STX1B, JPH3, CBLN1, MZT2B, GSE1, HSPB1, H1-10, OLFM1, NELFB, MXD4, LHX2, TSR3, KCNC3, MAP7D1, DNAJC5, CUEDC1, ADGRB2, PDZD4, PNMA8B, SLC25A29, VAMP2, ALDH4A1, ITPK1, DCLK2, ZFAND3,
CNTNAP1, HDAC11, CD276, SPINK2, PLXNB1, TEF, ASPNAT, ID3, CD3E, TRIM37, TTBK1, NCAM1, CLPTM1, DLGAP4, IGSF8, ARF3, LMO2, HDAC5, NCOR2, MAP4, MAPK4, ARHGAP35, ARHGEF25, CAMKK2, SMARCB1
